Organism: Homo sapiens
Source: ChEA3 tissue library, brain
Content: genes co-expressed with the factor in samples of this tissue

Co-expressed genes (300):
MDM4, CASP2, ZNF286A, TMEM33, SRSF6, WTAP, PGBD1, UTP20, CSNK1A1, MORF4L1, C1orf56, CNOT9, PPP1CB, THRAP3, LSM12, TCP11L1, LDHAL6CP, RP4-635E18.9, ARID2, ANKRD10, EFCAB3, C6orf62, SEMA3A, SAR1A, CHP1,
DCLRE1C, ARF6, RDH16, STMN1, PLAG1, EIF4E, LCLAT1, KLHL28, ZNF286B, THUMPD1, CAPZA1, OCLN, XRCC2, RP11-153M7.3, POLD3, TRA2A, RP11-749H20.3, MAP1B, SBNO1, PTPN7, MAPK1IP1L, ALPK1, PHIP, PAFAH1B2, NHSL1,
ACSM2A, RP11-572P18.1, ENAH, LINC02898, PTBP2, DPYSL2, PAN3, KIR3DX1, TOR1AIP2, TTC33, FAM76A, SET, BAG4, UBA6, SF3B1, MMS22L, ZNF518B, LCOR, ETNK1, MTPAP, TOB1, AC093787.1, RP11-286N22.8, MIER1, THOC2,
CTD-2144E22.11, USHBP1, CTB-47B8.4, RP11-1315F8.2, GALR1, CFAP69, ANKLE1, SEC14L6, SLFN12L, RP11-726G1.1, PARP15, INTS6L, POGLUT1, MCOLN3, TMEM236, AP002962.1, ZNF726, RP1-76C18.1, PPP6R3, SOX11, EYS, CALM2, RBPJ, AMD1P4, DUSP6,
TECRL, RP11-307A17.2, NUSAP1, PATE4, MTHFD2P6, PDE6A, DDX5, TIA1, TMEM209, SRSF3, HCAR1, SKIDA1, POTEC, MOB1A, AKR1B15, DCX, TM9SF2, IAH1, EYA3, TNFRSF9, HTN1, NUP107, RP11-484L7.2, ZNF292, NBPF14,
F2RL3, SLC5A1, STRN3, TMEM41B, REST, UBE2G1, TCF23, NUP43, RO60, BARD1, ARHGAP15, H3-3B, LYL1, RAD52, SSR1, RP11-526A4.1, CTCFL, PAICS, ORC4, RP5-1000K24.2, POGZ, RAP2C, IGDCC4, DYNAP, MTF2,
ZFHX4, NUDT19, RP11-386I23.1, NFIB, CTTN, TSC22D2, SLC35F5, UGT2A1, AL365202.1, SRSF10, CKS2, RP11-460G11.2, ERO1A, PDCD4, ZC3H11D, GCSAML, CXADR, SYNE2, FBXO48, TBL1XR1, STK31, KCNE1, ADH4, AEBP2, MRPL42,
CBX5, KCNJ14, NEUROG2, CLEC4C, CACUL1, GNAI3, G6PC1, SEC22B, ZNF66, C4BPB, CFAP107, ASB4, SLC22A25, NFIA, CABP4, REXO1L1P, MIDEAS, RP11-79D8.2, FAM117B, DAAM1, CCNC, MAP3K1, ZNF195, TLK1, FRRS1,
CASP14, NECTIN4, RRM1, GTF2IP7, XRRA1, HTN3, KDM5A, TGFBR1, MZB1, ANP32E, TEFM, RND3, SNRPGP10, PPP2R5E, SARNP, ALG10B, HTRA4, RP11-113D6.10, PSMB5, RP11-453N18.1, SLC39A9, ZMYM5, INSR, GLDC, WNK3,
FCAR, MARCKS, LHFPL6, ZNF587, EPPIN, KIF20B, CRACR2A, SKIL, CYSLTR1, CHD1, RP11-157L3.11, TCAF2, MYOM3, LDHB, PTEN, CRX, CSTF1, NDC80, AKAP13, EIF4EP1, IYD, CDH6, SACK1F, TP53BP1, PDS5B,
SRGAP2C, ZNF814, ACSM2B, TRIM59, CPN2, FANCD2, TEX35, RP11-203I2.2, TP53INP1, CTD-2554C21.2, GSG1, ZBP1, SH2D6, RGS13, LY9, ZNF557, B3GALT1, CCDC38, SYT14, TMEM154, SLX4IP, SINHCAF, RANBP17, PABPC1P11, SHISAL2A,
PKD1L2, TPH2, STAG3L3, TUBA1A, HSD17B2, RP11-344N17.12, FYB2, OCIAD2, SDR42E1, AC008565.1, MEIOC, EFHC1, AASS, ZNF410, ZNF284, RP11-490K7.4, CCL28, DHX36, BNIP3L, SLC30A2, SERINC5, NIBAN3, HSPE1-MOB4, DEDD, RP11-268I9.1

Transcription factor: ADNP (activity dependent neuroprotector homeobox)
